# allantoin catabolic process

Organism: Rattus norvegicus
Source: Gene Ontology annotations
Aspect: biological process
Evidence codes: IEA electronic annotation

The chemical reactions and pathways resulting in the breakdown of allantoin, (2,5-dioxo-4-imidazolidinyl)urea.

Genes annotated directly (1):
- Allc (allantoicase): involved in, IEA

Identifier: GO:0000256
Synonyms: allantoin assimilation; allantoin breakdown; allantoin catabolism; allantoin degradation
Parent terms: is a allantoin metabolic process; is a catabolic process
